# some die during prepupal stage

Organism: Drosophila melanogaster
Source: FlyBase phenotype annotations (phenotypic class, or the anatomical structure affected)
Aspect: phenotypic class

A phenotype of a population that is the death of a significant proportion of animals in that population during the prepupal stage.

Genes whose perturbation gives this phenotype (36):
- dor (deep orange): dor<22> (recessive) PMID:1898764
- ash1 (absent, small, or homeotic discs 1): ash1<29> (recessive) PMID:8725238
- l(1)G0469 (lethal (1) G0469): l(1)G0469<G0469> (recessive)
- l(3)S005310: l(3)S005310<S005310> (recessive) PMID:9409831
- Hr4 (Hormone receptor 4): Hr4<1> (recessive) PMID:21980261; Hr4<1> (recessive) PMID:15935763
- ida (imaginal discs arrested): ida<Δ107> (recessive) PMID:11870214; ida<D14> (recessive) PMID:11870214; ida<B4> (recessive) PMID:11870214
- Cks85A (Cyclin-dependent kinase subunit 85A): Cks85A<ex15> (recessive) PMID:16033797
- mod (modulo): mod<L4> (recessive) PMID:1425581
- Bap170 (Brahma associated protein 170kD): Bap170<hfl1> (recessive) PMID:20551433; Bap170<Δ135> (recessive) PMID:20551433
- jub (Ajuba LIM protein): jub<E1> (recessive) PMID:21402878
- tws (twins): tws<S119908> (recessive) PMID:9409831; tws<S048013> (recessive) PMID:9409831; tws<S025913> (recessive) PMID:9409831
- lmgA (lemming A): lmgA<EY11317> (recessive) PMID:22417125
- Brms1 (BRMS1 transcriptional repressor): Brms1<050-2> (recessive) PMID:23707898; Brms1<086-2> (recessive) PMID:23707898; Brms1<074-4> (recessive) PMID:23707898
- nej (nejire): nej<G0470> (recessive)
- Vps25 (Vacuolar protein sorting 25): Vps25<A3> (somatic clone) PMID:16256743
- Trpm (Transient receptor potential cation channel, subfamily M): Trpm<28> (recessive); Trpm<21> (recessive); Trpm<EY01618> (recessive)
- l(3)S073002a (lethal (3) S073002a): l(3)S073002a<S115214> (recessive) PMID:9409831
- l(3)S097907a (lethal (3) S097907a): l(3)S097907a<S122709a> (recessive) PMID:9409831
- Gcn5 (Gcn5 acetyltransferase): Gcn5<E333st> (recessive) PMID:16135811
- l(3)S084512b: l(3)S084512b<S084512b> (recessive) PMID:9409831
- CG2021 (uncharacterized protein): CG2021<e43> (recessive) PMID:2511069
- Psn (Presenilin): Psn<C4> (recessive) PMID:10581285; Psn<B3> (recessive) PMID:10581285; Psn<K2> (recessive) PMID:10581285; 9 more
- l(3)77ABj (lethal (3) 77ABj): l(3)77ABj<H3> (recessive) PMID:10581285
- pita (pita): pita<2> (recessive) PMID:14704173
- Top3alpha (Topoisomerase 3alpha): Top3α<54> (recessive) PMID:20308575; Top3α<6> (recessive) PMID:20308575
- EcR (Ecdysone receptor): EcR<RNAi.hs.PL> (recessive, heat sensitive) PMID:12812783
- Blimp-1 (Blimp-1): Blimp-1<ΔPEST.hs.Tag:FLAG> (recessive, heat sensitive) PMID:27226323
- l(3)S018405 (lethal (3) S018405): l(3)S018405<S018405> (recessive) PMID:9409831
- glo (glorund): glo<S011046> (recessive); glo<S011046> (recessive) PMID:9409831
- LamC (Lamin C): LamC<ΔN.hs> (recessive, heat sensitive) PMID:15965247
- rnh1 (ribonuclease H1): rnh1<unspecified> (recessive) PMID:11523794; rnh1<1> (recessive) PMID:11523794
- br (broad): br<7> (recessive); br<7> (recessive) PMID:7720567; br<G0401> (recessive); 20 more
- vn (vein): vn<ddd-3> (recessive) PMID:8806825; vn<D4> (recessive) PMID:8806825; vn<L6> (recessive) PMID:8806825
- sti (sticky): sti<1> (recessive) PMID:15240570; sti<4> (recessive) PMID:15240570
- Cdc7 (Cdc7 kinase): Cdc7<G0149> (recessive)
- ftz-f1 (ftz transcription factor 1): ftz-f1<RNAi.hs.cCa> (recessive) PMID:10985382

Further genes annotated to more specific terms (2):
Atxn7 mod(mdg4)

Identifier: FBcv:0002040
Parent terms: is a some die during P-stage
Child terms with annotated genes: majority die during prepupal stage (2)
